Organism: Homo sapiens
Source: Harmonizome dataset TargetScan Predicted Nonconserved microRNA Targets
Set type: microRNA
Association: target gene-microRNA associations predicted using nonconserved miRNA seed sequences
Measurement: association by computational motif search

Genes (65):
- DGKH (diacylglycerol kinase eta)
- NUP42 (nucleoporin 42)
- TOMM5 (translocase of outer mitochondrial membrane 5)
- MYH4 (myosin heavy chain 4)
- ARCN1 (archain 1 coat protein complex I subunit delta)
- ABI3BP (ABI family member 3 binding protein)
- OLFM3 (olfactomedin 3)
- CCNK (cyclin K)
- HPGDS (hematopoietic prostaglandin D synthase)
- TRPA1 (transient receptor potential cation channel subfamily A member 1)
- TARS3 (threonyl-tRNA synthetase 3)
- MTRFR (mitochondrial translation release factor in rescue)
- FFAR2 (free fatty acid receptor 2)
- RNF111 (ring finger protein 111)
- ADAM9 (ADAM metallopeptidase domain 9)
- NPHS2 (NPHS2 stomatin family member, podocin)
- SPN (sialophorin)
- EMC3 (ER membrane protein complex subunit 3)
- BDKRB2 (bradykinin receptor B2)
- NCLN (nicalin)
- SEMA5B (semaphorin 5B)
- ALCAM (activated leukocyte cell adhesion molecule)
- RFK (riboflavin kinase)
- LUZP1 (leucine zipper protein 1)
- GSDME (gasdermin E)
- ERICH3 (glutamate rich 3)
- VSIR (V-set immunoregulatory receptor)
- GDAP1 (ganglioside induced differentiation associated protein 1)
- RPRD1B (regulation of nuclear pre-mRNA domain containing 1B)
- HSDL2 (hydroxysteroid dehydrogenase like 2)
- ATP2C1 (ATPase secretory pathway Ca2+ transporting 1)
- TNIP3 (TNFAIP3 interacting protein 3)
- TOGARAM1 (TOG array regulator of axonemal microtubules 1)
- LEMD3 (LEM domain containing 3)
- SERF1B (small EDRK-rich factor 1B)
- MPPE1 (metallophosphoesterase 1)
- HNRNPUL1 (heterogeneous nuclear ribonucleoprotein U like 1)
- TLDC2 (TBC/LysM-associated domain containing 2)
- PFKP (phosphofructokinase, platelet)
- SERF1A (small EDRK-rich factor 1A)
- ENOSF1 (enolase superfamily member 1)
- WDR45B (WD repeat domain 45B)
- IPCEF1 (interaction protein for cytohesin exchange factors 1)
- SLC35F4 (solute carrier family 35 member F4)
- PERP (p53 apoptosis effector related to PMP22)
- APBB2 (amyloid beta precursor protein binding family B member 2)
- TXLNB (taxilin beta)
- GTPBP10 (GTP binding protein 10)
- UQCR11 (ubiquinol-cytochrome c reductase, complex III subunit XI)
- DISC1 (DISC1 scaffold protein)
- GABRP (gamma-aminobutyric acid type A receptor subunit pi)
- TMEM92 (transmembrane protein 92)
- NDUFA6 (NADH:ubiquinone oxidoreductase subunit A6)
- CLEC1A (C-type lectin domain family 1 member A)
- GNG7 (G protein subunit gamma 7)
- GLRB (glycine receptor beta)
- CDK2AP1 (cyclin dependent kinase 2 associated protein 1)
- SLC25A4 (solute carrier family 25 member 4)
- CDK3 (cyclin dependent kinase 3)
- LGI3 (leucine rich repeat LGI family member 3)
- KCNJ16 (potassium inwardly rectifying channel subfamily J member 16)
- CD36 (CD36 molecule (CD36 blood group))
- SGCG (sarcoglycan gamma)
- TOB1 (transducer of ERBB2, 1)
- PTPRD (protein tyrosine phosphatase receptor type D)

Gene list: hsa-miR-517b
Link: http://www.targetscan.org/cgi-bin/targetscan/vert_70/targetscan.cgi?mirg=hsa-miR-517b
